ZNF530 (zinc finger protein 530)
Homo sapiens, ChEA3 tissue library, retina

Content: genes co-expressed with the factor in samples of this tissue

Co-expressed genes (300):
ZNF85, GINS1, DZANK1, ZNF431, ZNF100, ZNF234, PLCXD1, ZNF419, MCM8, DBF4B, ZNF726, MSH5, RTKN2, S100PBP, LY6G5B, ZNF567, ZNF826P, FAM227A, FAM111B, CHAF1B, ZNF813, DONSON, GTF2H2, PAXIP1, GINS3,
CEP152, PTGES3L, CEP89, FANCD2, CRLF3, PPHLN1, CENPL, TTF2, CMC2, ADAT2, ZNF587, ZNF430, SETD4, B3GNT5, TTL, TEX10, GSDMB, ZNF8, ORC6, ZCCHC8, ZNF492, ZNF765, ESCO2, ZNF714, NBPF1,
CASP2, CARD8, ZNF224, HIF1AN, ZNF850, ZNF382, ZNF814, SLC25A40, SPIN4, ZNF663P, LINC02210, UTP6, ZNF793, NCBP3, TSEN15, SPRY3, CEP43, AC024560.3, DUSP18, SLC25A53, ZNF891, FIRRM, ATP6V0A2, BRIP1, ARL10,
SPACA6, ZNF286B, CEP78, ZNF766, ARHGAP19, ZNF529, GOLGA8J, RP11-6L6.2, CENPK, ZBTB8A, TRMU, CHRNA7, PPIP5K2, SEPTIN7P2, ZNF391, DRC8, SENP1, HMGN5, MITD1, MTAP, AP000347.2, XRCC2, POLR1HASP, HAUS8, PHACTR4,
RPP14, ZNF527, ZNF343, SMC1A, MTND5P1, PAK1, CRIPAK, ZNF70, RSPRY1, ZNF284, LLPH, BMS1P4, MTBP, NBPF9, RBM28, SFXN2, ZNF66, ZNF83, CCDC77, FSD2, ZNF674, ZNF7, ZNF334, C21orf58, SPATA33,
ZNF840P, AGO2, SPA17, PIF1, ZNF887P, DDX52, RAD51D, DRAXIN, RBL1, NFATC2IP, KATNBL1, PEX26, L3MBTL1, HEMK1, ZNF445, KRABD5, DDX18, CSPG4P12, RP3-449O17.1, NSUN5P1, DUSP11, APAF1, ERI1, GOLGA2P5, ICE2,
CENPM, TPM3P9, HAUS5, NUP43, NUSAP1, MTERF1, TOP2A, DNM1P51, GK5, CHEK2, ZNF486, MED17, NEU3, PROCA1, ZNF551, SFT2D2, GCNT2, SRD5A1, DNAJC10, ZSCAN5A, EP400P1, ZSCAN30, GATAD1, ZNF675, RAD54L2,
ARPIN, ARMCX4, ZKSCAN3, ZNF773, HOOK3, ZNF273, ZNF383, PROSER3, ZC3H8, CATSPERG, C15orf40, PDE10A, CPAP, OSGEP, ZNF519, KRABD4, CLEC2D, ANAPC7, ZNF587B, KIF11, FLVCR1, ZNF493, CIBAR2, TUBE1, ATAD5,
TMC7, EFHC1, GJC1, ZNF738, ZBTB8B, SKA1, NNT, MSANTD2, ZNF114, PLEKHA8P1, ZNF37BP, CSAD, SKP2, KLF8, ZNF789, BLM, TNFRSF13C, MRE11, QTRT2, ARHGAP11B, BMS1P1, PHF6, RBM41, SPATS2, C18orf54,
WDR73, ZNF562, RFX2, ZNF548, TTLL9, ZNF439, PKNOX1, RUFY2, CCDC150, MMS22L, ALG13, TCEANC2, ODF2L, ANKDD1A, HLA-L, RNF115, SLC1A6, RPAIN, TRABD2A, PDE3B, ZNF605, ZNF280C, LTO1, ZNF599, ZNF788P,
CENPI, ZNF558, NDUFAF5, FBXL20, SCML2, VTCN1, TIMM50, ZNF542P, PHEX, FGF13, TPTEP1, MYSM1, PGBD2, TUBGCP4, PLEKHG2, C5orf22, ZIK1P1, GNL2, USP15, KNTC1, PLEKHM1P1, GAPT, LMNB1, SPC25, ZNF28,
ITGB1BP2, FANCI, ALG9, SLC35D4, ZNF93, POC1B, DPY19L2P1, ZNF585A, WDR3, SEC31B, RPL39L, RSRP1, EIF2AP4, ZNF546, ZNF347, ZNF724, ZNF321P, MTND2P40, NPAP1, RP11-308D16.2, PRDM15, HMGB3, ZNF182, CHML, HERC2P4
